Gene list: Subiculum, dorsal part
Species: Mus musculus
Database: Enrichr library Allen Brain Atlas
Set type: genes expressed above or below the brain average in a brain structure
Resource: http://www.brain-map.org/

Up-regulated or higher (301):
Wipf2, Epha7, Mipol1, Snrnp40, Stac, Mrtfa, Pdlim5, Arid1b, Rfx6, Lratd2, C17ORF89, B3galt2, Dync2i1, Rxfp1, Fam131a, Dab1, Pus7l, Crlf1, Mcm6, Gpc4, Sipa1l3, Lyst, Galnt17, Drd5, Hunk,
Tmem8b, Cblb, Dkk3, Slc14a2, Cdh24, Dlg3, Bms1, Pde1a, Ube2e2, Arl15, Clock, Nhsl1, Rock2, Nsun7, Hebp1, Setd4, Nfkbiz, Zswim5, Gng10, Tfdp2, Sh3rf1, Cd55, Marchf9, Arl13a, Kdm4c,
Il18r1, Elfn1, Zdhhc11, Grpel2, Rgs14, Zbtb16, Zbtb33, Fibcd1, Rpusd3, Iqgap2, Ldb2, Ern2, Mylip, Chrd, Usp25, Trdmt1, Fn1, Plekha2, Znrf4, Man1a, Abi1, Rbm6, Tcf4, Nme4, Dtwd1,
Kansl1l, Crim1, Syce2, Tbc1d1, Septin9, Pdlim1, Dars1, Fbxo41, Itga7, Or8i2, Runx2, Ndst3, Nrp1, Ust, Klk8, Hsd11b2, Epha4, Sec11a, Htr4, Cys1, Nr3c2, Cnih2, Plxna3, Clcn2, Snrnp200,
Or10j5, Bhlhe40, Doc2b, Cdh11, Dusp6, Mtr, Mrps34, Snx30, Spink8, Nup93, Thpo, Shisa6, Sstr4, Mbd5, Arhgap12, Prrg4, Cldn23, Tmem200a, Entrep2, Aasdh, Ccn3, Dock4, Epha6, Dscaml1, Cbr4,
Pkp2, Lxn, Mtmr1, Igfbp4, Zranb3, Pfn1, Matn2, Zeb2, Zcchc7, Rhcg, Scai, ZNF226, Nsmce3, Eapp, Exoc6b, Sh3bp5, Glis3, Gal3st2, Gabra5, Alox12b, Pcsk5, St18, Bcl6, Cfap100, Psma1,
Zbtb20, Bcl11b, Zdhhc23, Aff3, Gtf2h5, Unc5c, Rasl10a, Slamf1, Wnt2, Sfswap, Ceacam19, Thbs4, Pip5k1a, Mmd2, Traip, Fen1, Ociad2, Chchd5, Eif3l, Sf3b1, ZNF189, Cacna2d4, Gnptab, Mad1l1, Tle1,
Gpd2, Kpna4, Mindy3, Dcaf1, Neurod6, Mrps9, Gba2, Ephx2, Gpr161, Triap1, Nmt1, Nemp1, Plcb2, Lats2, Echdc2, Rras2, Chrna9, Kremen1, Igfals, Cog5, Pcgf6, Lrfn2, Camta2, Slc4a7, Fcrl1,
Rb1, Rab8b, Tor2a, Syt14, Chst8, Zfp260, Sema3e, Tdo2, Eml3, Chrna5, Dhx33, Kcnj6, Kctd13, Cdc42se2, Smyd5, Dapk1, Mmgt1, Brd9, Cd14, Trpc4, Ndst4, Dsp, Mphosph6, Ngf, Rchy1,
Cacng8, Zhx1, Plpp6, Gpa33, Kbtbd7, Slit3, Pabpc5, Stx11, Slc9a2, Il1r1, Cttn, Ksr1, Snx25, C21ORF91, Dusp4, Tmeff1, KIAA0247, Lipk, Snx11, Cnksr2, Cdc42se1, Myadm, Nr3c1, Cdh20, Gale,
Spg21, Twf2, Bnipl, Kbtbd2, Tox, Fezf2, Adcy9, Kcnh7, Slc6a16, Nek8, Gnaq, Zfpm2, Opn1sw, H1f6, Elovl7, Lrrtm4, Grin2a, Slc8a1, Lratd1, Cpb1, Ndufaf3, Pole4, Cadm2, Ramp1, Nt5dc3,
Bcl11a, Cc2d1b, Arpc5, Phf7, Wdr19, Or1n2, Trim65, Net1, St6galnac3, Rapgef5, Stt3b, Lct, Zdhhc7, Acot13, Mia2, Osbpl6, Lrp4, Hcn1, Dgkg, Rnase11, Gtf3a, Slc25a47, Gpt2, Siral2, Pef1,
Fyco1

Down-regulated or lower (300):
Taf4b, Hcrtr1, Ece2, Mcm9, Asl, C19ORF24, Nat1, Gpx3, Tspan32, Grid2ip, Kctd9, Cd274, Art3, Pag1, Pappa2, Slc8a3, Nectin3, Abhd8, Hjurp, Rgs10, Tmem209, Itga3, Nat8, Nmur1, Ephb1,
Gria4, Ido1, C19ORF57, Sema4g, Got1l1, Als2cl, Col11a1, Hexd, Dpy19l4, Entpd3, Dennd2c, Tmem35a, Mapk6, Npffr2, Prune2, Fgf14, Zfp521, Itga10, Camk2d, Sfmbt2, Gkap1, Zfhx3, Itga2b, Angptl2, Nynrin,
Arpc2, Ccdc182, Impa2, Tas2r138, Col9a1, Clcn5, Minar1, Bcl2, Ifit1, C4ORF33, Mesd, Samhd1, Arhgef40, Cyp39a1, Grb10, Dtna, Zfp618, Slc41a3, Alkbh1, Slc18a2, Ret, Mmp15, Lhfpl3, Cacna2d2, Ecel1,
Slc12a4, Rec8, Plxdc2, Slbp, Myh14, Samd4, Hhatl, Rasa4, Mvk, Vasp, Epha8, Ankfn1, Ddc, Dnajb4, Myo10, Deptor, Gja8, Otof, Vwa5b2, Lrch1, Ghr, Tfpi, Gabrq, Tnrc6a, Gpc3,
Spp1, Popdc2, Cmtm7, Scrib, Spata22, Hlx, Negr1, Carns1, Bean1, Ncapg, Fbxo3, Plpp4, Catsper3, Trhr, Plbd1, Tbxas1, Polk, Spmap2, Gstcd, Hlcs, Tmcc2, Elp3, Zbtb7b, Sdc2, Map2k3,
Cavin1, Arvcf, Zcchc12, Peg10, Ano6, Abca7, Etaa1, Tspan4, Bbox1, Sfrp2, Arl10, Zdhhc19, Tmem145, Tceal7, Card9, Phox2a, Tex22, Tpcn2, Galnt1, Mab21l1, Cbln4, Isl1, Sesn3, Plk3, Ptgr1,
Haus4, Ephx3, Dck, Blvra, Snx8, Glp1r, Acly, Gtf2ird1, Allc, Vat1, Sgsm1, Arhgef15, Hpcal1, Penk, Sparc, Ankrd2, Dhrs13, Megf11, Isoc1, Atoh1, Itgb4, Tapbp, Pcsk1n, Ebf3, Aldh1a3,
Insig1, Lhx5, Micall2, Pigv, Mob3b, Magel2, C1qtnf3, Stk31, Rnd1, Hoxb6, S100a6, Ankrd24, Pold2, Steap1, Ptchd1, Mlxipl, Resp18, Myc, Lpin1, Atp13a4, Ccl11, Anxa5, Ccr3, Grhl2, Ngb,
Noc3l, Dach2, Nkain2, TAS2R7, Rufy4, Wdr6, G6pdx, Crabp1, Calb2, Adgrg2, Nhs, Golga4, Eif2b3, Glra2, Sync, Hfm1, Smo, Lgr5, Ak8, Glra1, Prokr2, Rgs6, Fam20c, Cdh23, Tmem121,
Ltbp3, Spryd4, Cdhr2, Dct, Lgals8, Mmrn2, C17ORF74, Rfxank, Ndufaf1, Col15a1, Adamts19, Eif2ak1, Slc25a25, Plch1, Csdc2, Vat1l, Cacng4, Pdp2, Snx22, Nrg2, Baiap3, Atp11a, Elmo1, Mmp9, Mest,
Coro2a, Cd302, Cnga4, Tbc1d4, Krt26, P2ry14, E2f3, Arhgap36, Scpep1, Zdhhc22, Tmem163, Rnase6, Bahcc1, Slc12a3, Mbip, Plekhb2, Shh, Hs6st2, Cdca7, Esyt1, Gng11, Sh2b2, Cacng5, Hmga1, Rrad,
Ankrd6, Sv2c, Crisp2, Slc10a4, Slc6a11, Cux2, Gpx5, Zfp423, Gabrg1, Cast, Rasgrp3, Fhdc1, Ttc39a, Hsf4, Zfp217, Amy2b, Agps, Gpr153, Dok7, C9ORF116, Pxk, Cartpt, Plaat1, Insl5, Chst10
